Signature: Leukemia_Edick05_05genes
Species: Homo sapiens
Database: GeneSigDB
Description: TABLE 2. Probe Sets Identified by Both Time-Dependent and Time-Independent Methods *Mean expression in patients who developed brain tumor relative to those who did not.
Tissue: Leukemia
Study organism: Human
Platform: affy_HG-U95Av2
Source paper: PMID 15543619, Table21

Genes (5):
FGFR1, HNRNPL, KPNB1, NFIC, STAT4
